Organism: Saccharomyces cerevisiae S288C
Source: Alliance of Genome Resources disease annotations
Evidence codes: IEA electronic annotation

Associated genes (2):
- GZF3 (Gzf3p): implicated via orthology, IEA based on GATA5 (Hsa)
- GAT1 (Gat1p): implicated via orthology, IEA based on GATA5 (Hsa)

Further genes annotated to more specific terms (2):
NPP1 NPP2

Disease: bicuspid aortic valve disease
An aortic valve disease that is characterized by the presence of abnormal two-leaflet aortic valve in at least 2 first-degree relatives.
Identifier: DOID:0080332
Synonyms: BAV; bicuspid aortic valve; familial bicuspid aortic valve
Parent terms: is a aortic valve disease
Child terms with annotated genes: aortic valve disease 1 (2)
